Gene list: TG(20:2n6/20:1(11Z)/22:4(7Z,10Z,13Z,16Z))
Species: Homo sapiens
Database: Harmonizome dataset HMDB Metabolites of Enzymes
Link: http://www.hmdb.ca/metabolites/HMDB53411
Set type: metabolite
Association: protein-metabolite associations by manual literature curation
Measurement: association by literature curation

Genes (34):
APOA1 APOA4 APOA5 APOB APOC3 APOE CD36 CEL CES1 CETP CPT1A CPT1B CPT2 DGAT1 DGAT2 LIPA LIPC LIPE LIPF LIPG LPL MGLL MOGAT1 MOGAT2 MOGAT3
MTTP P4HB PLB1 PNLIP PNLIPRP1 PNLIPRP2 PNPLA3 PNPLA4 SLC27A1
